Organism: Homo sapiens
Source: Enrichr library Tissue Protein Expression from ProteomicsDB
Set type: proteins with high abundance in a cell line or tissue by mass spectrometry
Resource: https://www.proteomicsdb.org/

Genes (301):
ABCG5, ACSS3, ADAM21, ADCK1, ADH7, AIM2, AMIGO3, ANKRD37, ANKRD54, ANXA2P2, ANXA2R, APOBEC3C, ARAF, ARF3, ARGFX, ARHGEF17, ASF1B, ASIC4, AURKB, AZI2, AZU1, B3GALT4, B3GNT4, BEX4, BMP2K,
BMPR1A, BRIX1, BTC, BTG2, BTK, C11orf65, C16orf95, C1QTNF12, C2CD2L, C5orf52, C9orf85, CABLES2, CACNA2D1, CALB2, CAMKK2, CARD19, CARMIL1, CASP14, CCDC107, CCDC170, CCDC26, CCNA1, CCNA2, CCNB1, CCNB2,
CCNE2, CCNI, CCNK, CCNQ, CCNT1, CCNT2, CDK10, CDK12, CDK13, CDK3, CDR2, CELA1, CELF6, CHEK1, CHLSN, CIBAR2, CIMIP6, CIT, CITED2, DCAF7, DEFB130A, DENND10P1, DIMT1, DMRTA1, DNAH1,
DNAJB3P, DNASE2B, DSC1, DSG1, DYRK1A, EBNA1BP2, EFCAB7, ELANE, EML6, ENTHD1, EPHB6, EPX, ERFE, FAM194C, FAM216A, FAM222B, FBL, FBLL1, FES, FGR, FLT3, FOXI1, FOXO6, FOXP2, FRMD4B,
GABRA3, GABRR3, GALC, GARRE1, GMNC, GNG13, GPR119, GPR162, GRIN2A, GRXCR1, GSDMA, HABP2, HASPIN, HCK, HECTD1, HOXB7, HOXC9, HSFX1, IFFO2, IFTAP, IKBKE, IL12RB1, IL31, INSIG1, INSM1,
INSR, IRAK1, IRAK3, IRAK4, IRX3, IRX4, ITGA10, ITGAL, JAK2, JAK3, KCND3, KCNH6, KCNJ12, KCNS2, KDM2B, KEAP1, KIAA0825, KRCC1, KRT77, LAMC3, LATS1, LBX1, LHX4, LIMK1, LINC00527,
LINC01545, LINC02817, LRRC70, MAGEB6, MAP2K3, MAP2K5, MAP2K6, MAP3K1, MAP3K3, MAP3K4, MAP4K1, MAP4K2, MAP4K3, MAP4K4, MAPK11, MAPK7, MELK, MKX, MOK, MRPS26, MRPS7, MRPS9, MSANTD1, MSH3, MTLN,
MYO1G, MYOD1, NEK2, NEURL3, NHP2, NIN, NIP7, NKX2-3, NLGN2, NLK, NME4, NMNAT1, NOD1, NOP2, OBI1, OR10G2, OR10S1, OR2B2, OR56A1, PASK, PCDHB7, PCDHGA4, PDXDC2P, PHF13, PHKG2,
PIM1, PKN1, PLA2G2C, PLK4, PLPP4, PLPP5, PLXNA1, POP1, PPDPFL, PRG2, PRKAB2, PRKACA, PRKACG, PRKCB, PRKCI, PRKD3, PRM2, PROX2, PRSS48, PRSS57, PRTN3, RASD2, RASSF5, RBM28, RBM48,
RERGL, RIMBP2, RIPK3, RNF103, ROCK1, RPL26L1, RPS29, RPS4Y1, RPS6KA4, RPS6KA5, RRS1, RSL1D1, RTTN, RXRG, SCLT1, SERHL, SERPINB12, SGCB, SIK3, SLC17A8, SLC17A9, SLC35D2, SLC36A4, SLC38A8, SLC66A1LP,
SMARCD2, SNAI2, SNAPC2, SNRNP25, SPATA24, SPECC1, SPPL3, SPSB1, SPSB2, SPSB3, ST13P4, STAU1, STK16, STON2, STRADA, STXBP1, SUSD6, SYK, TAAR9, TAOK1, TAOK2, TAOK3, TBKBP1, TEC, TESK1,
TET2, TGM1, TGM3, TMA16, TMEM74, TRIM45, TTC14, TUBA8, TYK2, UACA, ULK1, WDR5B, WDR76, WSB1, ZDHHC11, ZNF134, ZNF17, ZNF30, ZNF317, ZNF552, ZNF563, ZNF578, ZNF585B, ZNF69, ZNF736,
ZNF818P

Set: MV4-11 cell
